acne
Homo sapiens, Harmonizome dataset GeneRIF Biological Term Annotations

A chronic disorder of the pilosebaceous apparatus associated with an increase in sebum secretion. It is characterized by open comedones (blackheads), closed comedones (whiteheads), and pustular nodules. The cause is unknown, but heredity and age are predisposing factors. (Experimental Factor Ontology, EFO_0003894)

Set type: biological term
Association: gene-biological term associations from literature-supported statements describing functions of genes
Measurement: association by literature curation

Genes (37):
IL1A CYP21A2 PSEN1 LCN2 TLR4 PPARG INS CYP17A1 NOD2 DEFB4A PSENEN ANPEP IL6 IL1B NLRP3 IL4 HSD3B1 FLG TLR2 IGF1 F2R NCSTN TNFRSF1B DPP4 IL17A
MTOR HSD17B3 AR TNF S100A7 IL22 RARA CSF2 MME FOXO1 IL10 IL4R
